PMC11117611__F5
Homo sapiens, Harmonizome dataset PFOCR Pathway Figure Associations 2024

NEDD4 and NEDD4L: Ubiquitin Ligases Closely Related to Digestive Diseases (Pathway Figure Optical Character Recognition, )

Study: PMC11117611
Link: https://pfocr.wikipathways.org/figures/PMC11117611__F5.html
Set type: pathway
Association: protein-pathway associations extracted from figures in published literature
Measurement: association by literature curation

Genes (7):
- LATS1 (large tumor suppressor kinase 1)
- MTOR (mechanistic target of rapamycin kinase)
- NEDD4 (NEDD4 E3 ubiquitin protein ligase)
- NEDD4L (NEDD4 like E3 ubiquitin protein ligase)
- PTEN (phosphatase and tensin homolog)
- SPRY2 (sprouty RTK signaling antagonist 2)
- STAT3 (signal transducer and activator of transcription 3)
